Organism: Mus musculus
Source: ChIP-Atlas target genes
Method: ChIP-seq peaks within 1 kb of the transcription start site, averaged over public experiments; at most 1,000 genes are listed

Genes ranked by mean peak score (1000):
Asmt, H4f16, Hnrnpa2b1, Cbx3, Crocc, Ppp4r3b, Pcbp2, Kifc1, Dhx8, Phf23, Phf12, Jund, Sde2, Wdr18, Tmem129, Tacc3, Mcrs1, Cdc34, Timm13, Dohh, Unk, Desi2, Ahctf1, Scaf1, Utp18,
Mbtd1, Prcc, Nbeal1, Rps29, Hsph1, Cdk12, Gm13290, Gm13289, Gm13285, Arhgef1, Eif4b, Snx17, Eif2b4, Acin1, 1700123O20Rik, Erdr1x, Tssc4, Rpl26, Fyco1, Rer1, Morn1, Cltc, Banp, Dapk3, Cactin,
Wrap53, Trp53, Tmed9, Grcc10, Rhbdd3, Ewsr1, Mrpl34, Abhd8, Med16, Zbtb8os, Rbbp4, Maz, Slc25a19, Cipc, Hexim1, Mtrnr2l7, Rsbn1, Mettl23, Ski, Csnk1g2, Sphk2, Rpl3, Rpl27a, Rpl18, Rita1,
H3c6, Dgat1, Ddx54, Alyref2, Ubqln4, Tnfaip1, Lamtor2, Ift20, Mthfr, Clcn6, Tpt1, Ddx5, Cep95, Lsm4, Ndc80, H4c18, Rab5c, Pop7, Pa2g4, Rpl27, Rnh1, Slc25a39, Dnajc16, Ppme1, C2cd3,
Atg2a, Nop14, Itsn1, Grk4, Cryzl1, Sp4, Stat3, Fmc1, Eif5a, Srrm2, Mlst8, Exosc4, Snx11, Rbm39, Calm3, Btrc, Yipf2, Timm29, Mrpl24, Capn15, Stk32c, Lrrc27, 9430015G10Rik, Tmem80, Hgs,
Deaf1, Arl16, Zfp90, Hexim2, Setd1b, Yars1, S100pbp, H4c3, Zzz3, Tcf3, Slain2, Rbm25, Ptbp1, Ilf3, H2bc12, H2ac12, Pih1d1, Mknk2, H3c15, H3c14, H2ac19, H2ac18, Aldh16a1, Ncln, Cic,
Smndc1, Nuf2, Sec23ip, Pcm1, Inip, H2bc24, H2bc23, H2ac24, H2ac23, Ercc1, Ell, Nfyc, Ing4, Cand1, Tnpo2, H4c1, H3c1, Gpn3, Fam216a, Ptprs, Ap1g1, Kat7, Cstf2t, Atp5mc1, Adnp,
Hcfc1, H2bc4, H2ac6, Gspt1, Cct8, Trappc2b, Sdf4, Rps14, Mdc1, B3galt6, Srcap, Ccar1, Mief1, Kbtbd3, Emsy, Aasdhppt, Trir, Tbc1d17, Rdm1, Mpdu1, Mob3a, Kansl1, Izumo4, Akt1s1, Usp22,
Tpr, Rps26, Odr4, Arl2, Abtb1, Zc3h10, Ttc41, Thrap3, Prrc2a, Hsp90b1, Fbxw7, Atp5f1d, Zcwpw2, Usp48, Rpl10a, Prmt5, Phykpl, Oaz1, Gpatch8, Calr, Azi2, Kdm3a, Pknox1, Atad3a, Ap1s1,
Tfeb, Smarcd2, Rsrc2, Ptpn4, Nme1, Kntc1, Kif2c, Hinfp, Birc6, Birc5, Rprd2, Oard1, Nfya, Bag6, Atf4, Stx16, Shoc2, Septin2, Rassf1, Nat10, Hdlbp, Ccdc90b, Cacybp, Bbip1, Vta1,
Tle6, Rab14, H2bc15, H2ac15, Gpbp1, Fbxl19, E4f1, Ddx42, Ccdc47, Adprs, Mcts2, H3c13, H2bc18, Agbl5, Tomt, Paip2, Pagr1a, Lamtor1, Ift46, Pnkd, Nol11, Morc3, Dbp, Ciao2a, Bsdc1,
Ap5s1, Actr3, Aamp, Tmem143, Syngr4, Rpl13a, Kat8, Ddb1, Cwc22, Spag7, Slbp, Sh3gl1, Pmf1, Pdap1, Larp4, Ints4, Ing3, Gna11, Fxr2, Ephb3, Dnajb1, Bud31, 2410002F23Rik, Mbd3, Zfp142,
Narf, Eapp, Bcs1l, Tbc1d10b, Nmt1, Mylpf, H4c8, Clasp1, Cenps, Cdt1, Ap2m1, Senp8, Rps19, Pradc1, Myo9a, M6pr, Khsrp, Cct7, Wdr43, Slc35e1, Scrib, Rpl41, Pcnx3, Pafah2, Mpc2,
Map3k11, Gins2, Fbrs, Ddx20, Dcaf6, Carm1, Vkorc1, Uspl1, Srsf2, Sf3b2, Mfsd11, Ints13, Hspa8, H4c14, H4c11, Fgfr1op2, Cops3, Tsc1, Tmem127, Snrnp70, Ntmt1, Mmachc, Dync1i2, Ciao1, Cdk11b,
Cdc25a, Ccdc163, Atp6v1e1, Arhgap35, Anks3, Dnaaf8, Zfp566, Zfp384, Traf7, Tmed1, Stxbp4, Spring1, Rnft2, Ost4, Ndufv1, Gabpb2, Cox11, Cd2bp2, Tsga10, Scamp3, Rangap1, Pcna, Kifc5b, H2bc6, Aktip,
Zfp687, Ubald2, Ubald1, Ppp1r10, Poldip3, Mrps18b, Hps5, Gtf2h1, Cfap20, Zfp335, U2surp, Txlna, Smg7, Smarca4, Rmi1, Hnrnpk, Fdxr, Atp5mc2, Tbck, Sertad3, Rfx1, Aimp1, Vmp1, Tmem259, Tmem256,
Strip1, Slc39a13, Rbm15, Ptrh2, Nlgn2, Dguok, Creb3l2, Adrm1, Utp3, Tbl2, Ruvbl2, Retsat, Polr3f, Nfxl1, Men1, Inpp5k, Gys1, Gorasp2, Elmod3, Dzank1, Cdkn2d, Zfyve16, Tmem208, Scnm1, Rps19bp1,
Rpl23, Rbm4b, Ppp4c, Polr3a, Nsa2, Nktr, Lysmd1, Fbxl9, Hspa4, Gfm2, Tcof1, Mrpl12, Lrch4, Gsk3b, Anp32e, Alkbh7, Usp1, Tram1, Tcte3, Srsf3, Polr2a, Kash5, Gtf3c6, Dynlt2a2, Dynlt2a3,
Ermard, Cbx5, Zranb3, Zcwpw1, Yif1a, Rpl29, R3hdm1, Ndel1, Ncapd2, Mrpl51, Mepce, Ifrd2, H4c6, Zc3h4, Tmem11, Rps3, Rmnd1, Rap2a, Nucb1, Gtf2i, Elp5, Dcp1a, Cyth2, Ctdnep1, Dcph1,
Zfp408, Usp5, Trip4, Sugct, Rras, Rpl15, Rexo1, Nudt13, Nolc1, Nkiras1, Mplkip, Map3k12, Ints7, H1f2, Fzr1, Dtl, Csnk1g1, Cdca3, Pabpn1, Nup50, Nsun4, Neurl4, Kdm5a, Fubp1, Dnajb4,
Dhx16, Ddx17, 2810408A11Rik, Ywhae, Wdr77, Trappc2l, Timm21, Sympk, Sp1, Nudt1, Nprl2, Klhdc10, Gdpd5, Galns, Foxa3, Fbxo15, Cyb561d2, Cnpy2, Atp5pb, Asb6, Rps16, Pus10, Mospd3, Huwe1, Eif5,
Dhodh, Csrnp2, Creld2, Cenpm, Armc5, Alg12, Zfp696, Sugt1, Rps15, Rbm14, Myl4, Myl12a, Map3k7, Gm21992, Fam98a, Eif4a1, Dusp6, Cdc27, Ccdc107, Ankrd40, Sugp2, Suclg1, Sp2, Pcbp3, Ndufb7,
Mfsd8, Luc7l2, Khdrbs1, Dctpp1, Armc6, Abhd18, Uvrag, Rnf5, Prpf19, Opa3, Mettl26, Map4k1, H3f3b, Elac2, Eif3k, Aip, Vapa, Usp36, Tspan4, Trak2, Snupn, Rps2, Rab8a, Rab5b, Ppfia3,
Polr2l, Kmt5a, Hspa9, Ermardl1, Zbtb5, Ywhag, Wdr75, Usp37, Tubb4b, Thg1l, Stk11, Slc35b1, Scfd1, Rpia, Kbtbd7, Gatb, Fam219b, Ctc1, Cnot9, Anapc15, Akap8, Trmt2a, Tmtc3, Srsf7, Ranbp1,
Ppp1r12b, Mcm7, Ints9, Hmbox1, Fbxo5, Ensa, Cep290, Ap4m1, Setd5, Rps11, Ptov1, Prdx1, Nutf2, Maml1, Ptprf, Ankhd1, Zfp36l1, Zbtb11, Wbp2, Vps26c, Uchl5, Ttc9c, Tle4, Tbcb, Spns1,
Rps21, Ro60, Rab33b, Polrmt, Polr2i, Pik3r2, Npm1, Mettl25, Hnrnpul2, Ccdc59, Akt2, Abcf2, Tle1, Timm22, Supt5, Srfbp1, Smc4, Rwdd1, Ptges2, Nbr1, Mvb12a, Ift80, Dyrk1a, Dlg4, Cep63,
Brca1, Anapc13, Xpnpep3, Tmub2, Stip1, St13, Spg11, Ska3, Prmt7, Pias4, Ngdn, Mrpl57, Micos10, H4c17, H2bc8, H2ac8, Gtpbp1, Gtf2a1, Ddost, Cdc5l, Arid1a, Ap3m1, Ap3d1, Ap2a1, Adk,
Stx5a, Psmd3, Ndufs7, Ndufb5, Mrpl47, H2bc13, H2ac13, Gm13287, Gabarap, Ccdc166, Tex54, Ube2d3, Septin7, Rabac1, Psma2, Nup85, Nabp2, Mrpl32, Cirbp, Tnrc6c, Slc25a42, Sf3a3, Rpl36, Pibf1, Pbx3,
Pan2, Ing1, Hnrnpa1, Dis3, Crebl2, Bms1, Tmem42, Tarbp2, Suco, Sirt4, Pusl1, Otub1, Nop58, Cops7a, Cfap410, Atp5po, Arhgap11a, Ankrd11, Acap3, Vps11, Txnl4b, Proser3, Prkcsh, Phf13, Lman2,
Hspb6, Fam76b, Dhx38, Csnk1g3, Cmss1, Cep57, Odad3, Zfp319, Usb1, Trim41, Tmem198b, Tia1, Srp68, Rnpc3, Rcan1, Phf5a, Pbld2, Park7, Oga, Mynn, Mapre2, Hnrnpr, Hnrnph3, Hif1a, Get1,
Dnajc14, Aco2, Zfp513, Uba52, Tomm7, Tmem242, Srd5a1, Rsrp1, Ptcd2, Nup62, Nsun2, Ncoa5, Ncbp3, Mrps27, Mrpl45, Mdm4, Il4i1b, H2ax, Dcaf12, Ctdp1, C2cd5, Atg7, Atf5, Zdhhc5, Taok2,
Sspn, Slc39a9, Rpl35a, Rack1, Mis18bp1, Iqcg, Gpr19, Erh, Dnpep, Cdk4, Zscan20, Tmem43, Sys1, Sgta, Sema4c, Nnt, Msh3, Dhfr, Chchd4, Armc7, Ubxn6, Ubl3, Tufm, Tgfbrap1, Nufip2,
Nek2, Kat6b, Hnrnpc, Eftud2, Dnaja1, Cstf3, Dnaaf19, AI597479, Zranb2, Smdt1, Rnf31, Psme2, Pprc1, Mrtfa, Gnb2, Eif1ad, Banf1, Zfp146, Yif1b, Tkt, Thumpd3, Tab1, Strn, Shb, Pkm,
Nsun3, Kmt2b, Eef1akmt2, Brpf1, Vamp3, Ube2j2, Tssk6, Rpl7l1, Rpl21, Rpl13, Ric8b, Ppp2r5b, Pemt, Pard6a, Nup35, Nudt2, Ndufa13, Kif24, Gale, Daxx, Csde1, Cox20, Chmp5, Brat1, Bag1,
Adnp2, Acd, U2af2, Txndc12, Tox4, Tnks2, Tlcd1, Sufu, Slc25a25, Sacm1l, Rnf185, Rab2b, Ppox, P4hb, Nme7, Mvk, Mmab, Mex3a, Med25, Lmbr1l, Hyou1, H4c9, Gadd45b, Eif2s2, Cxxc1,
Cacul1, Btf3l4, Blzf1, Arhgap17, Yju2, Tyw1, Tmed5, Ssbp1, Ppat, Pcnt, Paics, Gatad2b, Fdxacb1, Eif2s1, Ccdc18, Bax, Atxn7l2, Atp6v1d, Asxl1, Abhd11, AI413582, Cfap68, Rpp30, Pttg1ip, Nr1d1,
Cuta, Ate1, Zfp959, Zfp37, Zc3h18, Timm44, Setd1a, Sdccag8, Rpgrip1l, Rbx1, Qrich1, Mapk1ip1l, Gsk3a, Fto, Eif4g2, Cep170, Aldh4a1, Ubn2, Prrg2, Pnpla8, Pin1, Nubp1, Nosip, Nlk, Nfe2l1,
Naa50, Klhl18, Kif9, Ing2, H2bc22, H2ac22, Fis1, Eprs1, Celf6, Atp6v1a, Asph, Amd2, Amd1, Zfp41, Surf6, Whr1, Srebf2, Spred2, Serf2, Rplp2, Ptma, Pars2, Nabp1, Hnrnph1, Dxo,
Ccdc150, Amotl2, Zfp119b, Tti2, Tom1, Stub1, Smpd3, Rspry1, Psme3ip1, Plekhg2, Pgam1, Lrig2, G3bp2, Ciao3, Zbtb26, Zbtb17, Tspan31, Stoml2, Ska2, Setmar, Sars2, Rabgap1, Prr11, Pole3, Mrps12,
Khdc4, Ddit4, Dars2, 4933430I17Rik, Wdr4, Vps16, Spop, Ppm1b, Ppip5k2, Pced1a, Pank3, Naa35, Kif23, Itfg2, Hsp90ab1, Hnrnpl, Gm13279, Gm13278, Gm13275, Gin1, Gas1, Epha7, Ccnt2, Ubtd1, Taf6

Factor: Pygo2 (pygopus 2)
